Gene set: microcystic meningioma
Species: Homo sapiens
Database: Harmonizome dataset DISEASES Text-mining Gene-Disease Association Evidence Scores
Set type: disease
Association: gene-disease associations from automated text-mining of biomedical literature
Measurement: association by text-mining

Genes (11):
GFAP GJB2 TNC TIMP2 B3GAT1 FLT1 TIMP1 ENO2 CDH1 MMP2 MMP9
